hotspot
Homo sapiens, Harmonizome dataset GeneRIF Biological Term Annotations

Set type: biological term
Association: gene-biological term associations from literature-supported statements describing functions of genes
Measurement: association by literature curation

Genes (89):
- CTNNB1 (catenin beta 1)
- KRT17 (keratin 17)
- NQO1 (NAD(P)H quinone dehydrogenase 1)
- GCH1 (GTP cyclohydrolase 1)
- MYOT (myotilin)
- CHEK2 (checkpoint kinase 2)
- MUTYH (mutY DNA glycosylase)
- NIPA1 (NIPA magnesium transporter 1)
- ARNT2 (aryl hydrocarbon receptor nuclear translocator 2)
- PRKD1 (protein kinase D1)
- UBIAD1 (UbiA prenyltransferase domain containing 1)
- STARD3 (StAR related lipid transfer domain containing 3)
- IKBKG (inhibitor of nuclear factor kappa B kinase regulatory subunit gamma)
- DICER1 (dicer 1, ribonuclease III)
- DNMT3A (DNA methyltransferase 3 alpha)
- AFG3L2 (AFG3 like matrix AAA peptidase subunit 2)
- BRAF (B-Raf proto-oncogene, serine/threonine kinase)
- HIF1A (hypoxia inducible factor 1 subunit alpha)
- PPP1R1B (protein phosphatase 1 regulatory inhibitor subunit 1B)
- FLT3 (fms related receptor tyrosine kinase 3)
- FCGR2B (Fc gamma receptor IIb)
- AKT1 (AKT serine/threonine kinase 1)
- MSH2 (mutS homolog 2)
- TCAP (titin-cap)
- PMM2 (phosphomannomutase 2)
- TRB (T cell receptor beta locus)
- GABRB2 (gamma-aminobutyric acid type A receptor subunit beta2)
- MIEN1 (migration and invasion enhancer 1)
- ETFDH (electron transfer flavoprotein dehydrogenase)
- RYR1 (ryanodine receptor 1)
- JAK2 (Janus kinase 2)
- SQSTM1 (sequestosome 1)
- CDK4 (cyclin dependent kinase 4)
- NDUFS2 (NADH:ubiquinone oxidoreductase core subunit S2)
- KRT83 (keratin 83)
- SLC25A13 (solute carrier family 25 member 13)
- FOXL2 (forkhead box L2)
- CDH11 (cadherin 11)
- PRSS1 (serine protease 1)
- GSDMA (gasdermin A)
- RAC1 (Rac family small GTPase 1)
- ADH7 (alcohol dehydrogenase 7 (class IV), mu or sigma polypeptide)
- GNAS (GNAS complex locus)
- PRRT2 (proline rich transmembrane protein 2)
- IDH1 (isocitrate dehydrogenase (NADP(+)) 1)
- TFAP2A (transcription factor AP-2 alpha)
- PRKACA (protein kinase cAMP-activated catalytic subunit alpha)
- WT1 (WT1 transcription factor)
- SMARCA2 (SWI/SNF related BAF chromatin remodeling complex subunit ATPase 2)
- NF1 (neurofibromin 1)
- MYH7 (myosin heavy chain 7)
- GNAQ (G protein subunit alpha q)
- DMD (dystrophin)
- MLH1 (mutL homolog 1)
- DSPP (dentin sialophosphoprotein)
- RPS27 (ribosomal protein S27)
- TWNK (twinkle mtDNA helicase)
- AIP (AHR interacting HSP90 co-chaperone)
- KRT14 (keratin 14)
- PNMT (phenylethanolamine N-methyltransferase)
- NDUFS4 (NADH:ubiquinone oxidoreductase subunit S4)
- KIT (KIT proto-oncogene, receptor tyrosine kinase)
- RBM20 (RNA binding motif protein 20)
- PRDM9 (PR/SET domain 9)
- GJB2 (gap junction protein beta 2)
- PRKCG (protein kinase C gamma)
- MYD88 (MYD88 innate immune signal transduction adaptor)
- TP53 (tumor protein p53)
- TTR (transthyretin)
- GSDMB (gasdermin B)
- GRB7 (growth factor receptor bound protein 7)
- VEGFA (vascular endothelial growth factor A)
- IDH2 (isocitrate dehydrogenase (NADP(+)) 2)
- PIK3CA (phosphatidylinositol-4,5-bisphosphate 3-kinase catalytic subunit alpha)
- ERBB4 (erb-b2 receptor tyrosine kinase 4)
- HRAS (HRas proto-oncogene, GTPase)
- SMAD4 (SMAD family member 4)
- UROS (uroporphyrinogen III synthase)
- ATP7B (ATPase copper transporting beta)
- MYBPC3 (myosin binding protein C3)
- NPM1 (nucleophosmin 1)
- PAX8 (paired box 8)
- HBB (hemoglobin subunit beta)
- PIK3CG (phosphatidylinositol-4,5-bisphosphate 3-kinase catalytic subunit gamma)
- PGAP3 (post-GPI attachment to proteins phospholipase 3)
- KRT5 (keratin 5)
- KRAS (KRas proto-oncogene, GTPase)
- KIF21A (kinesin family member 21A)
- PYGM (glycogen phosphorylase, muscle associated)
